CTBP2 (C-terminal binding protein 2)
Homo sapiens, ChIP-Atlas target genes

Method: ChIP-seq peaks within 1 kb of the transcription start site, averaged over public experiments; at most 1,000 genes are listed

Genes ranked by mean peak score (1000):
MIR3667HG, GSK3A, C2orf42, FABP6, MTRNR2L2, GPR137, INTS9, HMBOX1, MTRNR2L8, HIBCH, GHRL, MAP7, WDFY2, DHCR7, MEF2C, TAF3, XRCC5, EXOG, MAP3K3, TTC21B, TMEM65, RGPD2, RGPD1, RRS1, MAPKAPK3,
CISH, GRK1, PCYOX1L, TIPE1, UBE2O, AANAT, MPZL3, OLFM2, RASGRP4, ZNF697, NOTCH2NLA, HEXIM1, NOTCH2, NOTCH2NLC, HEXB, KIAA1586, SNX16, DGCR8, CSK, MORC3, RIC8B, CZIB, ATL2, NOTCH2NLB, ARHGAP30,
FANCL, STYK1, GNG2, CEACAM21, ASNS, IQGAP2, FASTKD1, GRPEL2, MRPL38, COX6A1, DFFB, CEP104, DRC7, ARHGEF35, PIGM, ARHGAP25, PDE4DIP, PARP2, CCZ1B, ZNF223, MTHFD2L, BAZ2B, RAPGEF6, ZFP62, FRA10AC1,
SIGLEC6, MINPP1, POMP, HEATR1, PPP1R16B, SMNDC1, HLA-DMA, ZNG1E, RPS6KA1, MAST4, ZNG1C, IL17RE, RNF220, PIP4P2, KCNAB2, ARHGEF5, ZBTB6, JAM3, MECOM, ARHGAP22, PABPC1, PGK1, P2RY14, GSTA4, RASAL3,
HNRNPA2B1, CBX3, PIN1, RPS29, ITGA4, MED23, CCDC88A, PSD4, PEX12, SDSL, FBN2, HEATR6, ANPEP, NCOA7, PPME1, C2CD3, RASA1, ALG10B, DEAF1, DYNC2H1, ATP5MC3, YIPF5, KCTD16, CRELD2, ALG12,
COMMD8, ZNG1F, BPI, STARD3NL, H4C15, H4C14, RTN4, MRPL34, PRKCSH, ODAD3, VPS26C, ZNF416, ZBED11, MAGEF1, SH3TC2, YIPF2, TIMM29, PRDM2, TMEM123, RNF14, VPS26A, STEAP4, RBBP8NL, CCL4L2, PAQR5,
PTGS2, ARPP19, WASL, PPP6R3, CD2BP2, VAV1, TMEM161B, ARHGAP27, SLC39A13, GTF2H2C, TRIM35, PTK2B, CD1A, GTF2H2C_2, GBGT1, PRKACA, NUMA1, LRTOMT, ARL11, LST1, MAPK1IP1L, SOD2, WTAP, GPBP1, NFKBIL1,
LEMD3, ATP6V1G2, SDE2, CHRNA5, LGALS2, CUL7, HELZ2, GBA1, CRLS1, STX18, USP33, RAD52, MSMO1, RBM45, TBC1D19, INTS4, POLK, CERT1, PIP4K2B, NPAS4, MMADHC, ITGAM, RNGTT, CHRNG, YES1,
ORC2, ITGB1, TPD52L2, MAP1LC3B2, DDX18, IRF9, CYB561, CDC50A, SIGLEC15, SEPTIN9, DR1, USP3, HNRNPLL, THAP1, NBR1, METAP1, RAB27B, TLE1, HMGN4, TAF13, SLC25A51, SLC35B4, HTR5A, OR2L13, WDFY3,
PAK4, IL21R, TYROBP, TBC1D10B, MYL11, CEP135, TLR6, UBOX5, FASTKD5, KLHL20, PROCR, UBXN2B, LOC389831, USP38, DSCC1, ARRB2, TESMIN, FSIP1, SLC25A44, TOB1, EIF4A3, SPATA6L, PLPP6, STXBP5, CCDC88B,
QTGAL, NDST3, FAM53C, CDC25C, NIBAN3, ETS2, UBE2D3, TAF1B, DNAJC1, NUF2, LPXN, ATMIN, UCHL5, SRBD1, RO60, CFAP20, TBKBP1, TATDN1, NDUFB9, CALR, HOMER1, LOC388282, SRSF1, IL17RD, JARID2,
BIRC2, PLSCR1, CDKN2A, TMIGD3, ADORA3, LCORL, FASTKD4, RNF19A, NSMCE1, ANGEL2, RASSF5, MRPL17, LGALS12, BCAT1, ZNF773, CD33, SRFBP1, TBPL1, EMSY, RHOG, SIRT5, HARS2, HARS1, HNRNPH1, CHMP5,
BAG1, VPS4B, RNPEP, SASS6, LRRC8C, POLR1D, FAM111A, GMFG, HUS1, DNAJC25-GNG10, DNAJC25, COPS7A, LNX2, SPAG9, NR3C1, GNAI3, MYL12B, SEC22B, MTRNR2L9, ZDHHC13, ADAM17, INPP4B, CRKL, ACVR1, CXCL8,
COMMD2, TESPA1, TMEM80, MPO, TAF4, PLS1, CCAR2, TRIB1, TPRKB, CEP85L, NDUFAF6, HPF1, SYK, PMPCB, FAM171B, SPATS2, COBLL1, DST, ADAM10, TMBIM4, NUP155, NBN, POLR3E, SLC52A3, IL6R,
GSN, TOMM40, BICD1, DDX46, MYPOP, ARID5A, ZBTB37, ELF2, SSBP2, ZNF557, PCTP, PGGT1B, SLC25A6, RPS19, WDR74, SEMA3D, MRGPRX1, ZDHHC16, SLC2A3, EXOSC1, PPT1, GAN, RAB33B, MEMO1, PCNA,
NCF2, POC1A, TRPM2, PLCXD2, PHLPP1, AGL, LTB4R, GPX1, MSANTD4, CCZ1, AP1M1, CCL4, PPP1R12A, HEBP2, CASC3, H4C3, DEK, STK11IP, DYNLT5, NUDT3, TNPO3, CXCL2, NBPF1, GRHL2, ANKAR,
ZNF33A, AHCYL2, GLYCTK, CCDC14, ZNF197, VKORC1, SYT11, MIER1, GTF2B, CLTA, SLC36A1, TLX1, PKM, CCNDBP1, ABI2, CSGALNACT2, CMTR2, CROT, NSUN6, KAT8, MADD, KANK2, EXOC6, CCDC186, BROX,
AIDA, SF3A3, CHMP7, DCAF10, PLGRKT, POLR3F, DZANK1, CLIC4, TES, ARAP3, EXOSC4, ZNF221, ESCO1, WWC2, SLC25A32, DCAF13, GON4L, TFAM, MARCHF7, SND1, HDDC2, BCL2L1, TBC1D4, C1RL, SLC24A1,
INTS14, CCDC171, S100A5, STX3, LAT2, NDUFS3, KBTBD4, RAP1GAP2, TPM3, PYROXD1, ICA1L, TMEM154, IDNK, SPECC1, TRMT11, SEC24B, EIF2B2, COX16, C6orf89, ABT1, IDH1, ICAM3, PDXDC1, POC5, H6PD,
SRP54, MRPS23, NSUN3, DHFR2, TPM1, MALT1, VRK2, PPCDC, KLHL6, LYRM1, FBXW2, GTPBP8, SPATC1, DCK, ALKBH3, NLRP12, RNF168, STON2, CAPRIN2, SATB1, JUP, HTRA2, ZNF419, TIPE2, TRAPPC3,
MAP3K5, BCL2L13, ANAPC4, GPATCH1, GCA, FRS2, C12orf57, MKRN2, TEP1, MTRF1L, EXD2, ATAD1, CPEB2, ASCC3, SSBP1, NRXN2, HIKESHI, PRAME, ANXA4, TMEM33, TSGA10, C2orf15, MED14, UBR7, GON7,
FAM228B, UBA6, ARPC3, TOX4, RAB2B, PA2G4, CNTRL, C5, RPSA, DPYD, RSPH3, DUSP6, RNF38, LXN, GTF2A2, PDSS1, TTC14, NOL4L, SGK3, PGM2, PARD6B, CMPK2, CYP4V2, AIF1, CTTN,
MKNK2, BARHL1, MOCS2, TRIM24, RGP1, GBA2, TMEM67, PDCD10, FAM168A, SLC33A2, BNIP3L, RXRA, FBXO5, GTF2H2, CTDSPL2, DYNLT2, ERMARD, THAP6, HIF1AN, STARD6, OSGIN2, C18orf54, ASXL2, MTMR6, RARS1,
PKIB, TMEM191C, STING1, RPF1, CLTC, SNRPB2, STX11, NAMPT, ILRUN, SMARCD2, MINDY2, FAM8A1, GOLGA7, GSTO1, SCRN3, CIRSR, MYL12A, TTK, ALG10, TRAF3IP3, PFKM, ABRACL, GGA1, TRIM52, TUBA1A,
DMTF1, PDP1, FBXO11, RHBDD2, NAGK, PDE4D, GTF2H3, EIF2B1, C1orf74, NBEAL2, PRR14, PAXBP1, SESN1, IL18RAP, RNF149, LRRC8B, IMPA1, SLC9D1, DENND1B, DCUN1D2, USE1, ATAD2, TPR, SMAP1, SECISBP2L,
ODR4, VPS41, NUTF2, CENPT, BEND6, SLC30A7, TMEM273, ZNF430, SCFD2, TMED10, ARL15, ZEB1, POLD4, ERLEC1, ASB3, PIK3R5, CDC42SE1, TDP2, SLC1A5, RINL, ACOT13, ZFYVE26, TBC1D7-LOC100130357, TBC1D7, SYNJ2,
SNRK, ARL6, TASP1, PTS, CASP8, AGK, IL16, SCP2, MRPL48, INTS13, FGFR1OP2, ANKS1A, RPP21, RPA2, ALS2, SERPINI1, EIF1B, ZSWIM7, TTC19, RBM42, FAM43A, PRDX1, NCKAP1L, CEP57L1, SYPL1,
SH3BP2, SELENOW, MYLIP, ALDOA, TRAPPC9, POLR2J3, UBE2S, TGFB1, TP53I3, TET3, SCFD1, TMEM144, TESK2, INSIG1, DCUN1D3, SAXO2, EFL1, ACYP2, TFR2, CACNA2D4, MINDY3, LUZP1, PRDM11, SF3B6, LOC101928764,
PRDM1, RAB28, C2orf69, ZNF76, HERC6, RFESD, SLC28A3, MYO1G, LTBR, WBP1, SENP1, SVIP, ERCC6L2, MMAA, TXLNB, PCF11, APOLD1, TACC1, SMAD2, LAMTOR3, FAM227B, DTWD1, MPG, FADS2, CPT2,
LAPTM5, GCLM, NGFR, PHGDH, STAT1, ZFYVE1, RBM27, ZNF326, PEX2, RFFL, PDCD2, NIP7, CSRNP1, COG8, TAF11, STOM, LTBP1, SH2D2A, FLI1, PCM1, WT1, DDX5, ARHGAP31, S100A2, CPXM1,
ROCK2, PLA2G12A, PRDX6, ARL5B, WDR55, OPA1, DYNLT4, BTBD19, PI16, CFAP54, CCDC107, PAFAH1B2, NTRK1, UBLCP1, CRYL1, IFRD1, CSTPP1, THAP5, SELENOH, DNAJB9, TSEN15, LAIR1, IVNS1ABP, PROS1, CD2AP,
PTPN4, ARRB1, TPM4, XPC, LSM3, ZNF235, LPAR5, ZNF675, SEC14L1, CYCS, TUBA1C, GPATCH2L, NEDD4, TRMT5, SLC38A6, RC3H1, ZNF112, H4C8, VPS13A, SLAMF1, AGAP2, CD164, USP40, SHANK3, FBXL4,
CHIC2, PPM1B, POLDIP3, MAP3K12, TAF5, KBTBD8, NOMO2, CD59, TGFBR2, GET1-SH3BGR, GET1, WDHD1, SOCS4, OSBPL8, NCOA3, MTX2, COXFA4, USP32, CARMIL1, PHAX, SEC62, IMPA2, IQSEC3, RASGRP2, ARMC2,
ADPGK, ZNF799, RALGAPB, SLC35B3, CYREN, MAN1A2, EIF4A2, RIMOC1, PPP1R11, IKZF4, PRORP, PPP2R3C, MRPL33, SKIC2, NELFE, SMUG1, NUDT4B, DSTYK, CSNK1A1, RPS6KC1, PISD, MCM3, TARS1, SMG6, SMC4,
IFT80, DNAI4, NCF1, MRPL3, ST7L, CAPZA1, ACTR2, MAD1L1, LILRA2, TREML2, SLC25A4, ESR2, MAP9, GLRX2, ARL14EP, RC3H2, GABPB1, ZNF25, AKAP9, SNAPC3, RASSF2, TNFRSF14, DENND2D, BTF3L4, ARF4,
SPTAN1, NOLC1, USP15, DCAF5, AMPD3, PARVB, OGFRL1, GNGT2, ABI3, SMIM14, ODAD1, WDPCP, MDH1, CHGB, MARCHF5, KBTBD2, CPEB3, NDUFA12, E2F7, ZNF567, NCF4, BLOC1S2, JAK2, FAM3C, LNPEP,
ORC4, MBD5, MAPK10, GOLPH3, ZNF684, DUSP12, PTPN23, ZSCAN26, RIOK3, FDX1, TCP11L1, PRKAA1, NT5C3A, DPY19L4, BHLHE40, PCNX2, TDRD7, RGS14, CAAP1, NPHP1, LINC02210-CRHR1, TMEM242, DPY19L1, MCUB, EXOC2,
MFSD8, ABHD18, MED17, DELE1, FLVCR1, ECT2, RBPMS, CYB5R4, FAM120B, CAMSAP2, SNX3, MAT2A, CBX2, KANSL1, CLEC11A, THUMPD3, SF1, NFKBIZ, CCNC, FBXO46, RAB4B, DISP1, STK4, CNIH4, AGO3,
TSC22D4, NDRG1, TMEM230, SLC25A23, ICE2, DDOST, CYRIB, CTNNB1, ZNF226, PTH2R, SNAP29, SAAL1, PI4KA, ZNF160, SRCAP, LOC730183, ATP2B4, C3orf86P, RESF1, GBE1, CAT, RAB14, DMXL1, KAT6A, CTTNBP2,
MTERF1, DNAJC10, DENND4B, UMAD1, PICK1, SPATA7, HSP90AA1, CBLL1, GALNT3, DHRS4, RUNX3, SLC25A37, KIF3B, TMEM208, FBXL9P, EMC4, RGL2, INKA2, DYNC1I2, DDX20, SVOP, IL4I1, GSPT1, EID1, RAB37
